Organism: Canis lupus familiaris
Source: Gene Ontology annotations
Aspect: cellular component
Evidence codes: IBA biological aspect of ancestor; IEA electronic annotation

Genes annotated directly (5):
- BORCS5 (BLOC-1 related complex subunit 5): located in, IEA
- CDIP1 (cell death inducing p53 target 1): is active in, IBA | located in, IEA
- LITAF (lipopolysaccharide induced TNF factor): located in, IEA
- LITAFD (LITAF domain containing): is active in, IBA | located in, IEA
- NPC1 (NPC intracellular cholesterol transporter 1): is active in, IEA

GO term: cytoplasmic side of lysosomal membrane
The leaflet of the lysosomal membrane that faces the cytoplasm, including any protein embedded in, attached to, or peripherally associated with it.
Identifier: GO:0098574
Synonyms: external leaflet of lysosomal membrane; external side of lysosomal membrane
Parent terms: is a cytoplasmic side of membrane; part of lysosomal membrane
